GO term: cobalt ion binding
Species: Macaca mulatta
Database: Gene Ontology annotations
Description: Binding to a cobalt ion (Co2+).
Identifier: GO:0050897
Synonyms: Co ion binding; cobalt binding
Parent terms: is a transition metal ion binding
Aspect: molecular function
Evidence codes: IEA electronic annotation

Genes annotated directly (1):
- ANKLE1 (ankyrin repeat and LEM domain containing 1): enables, IEA
